Relations of Homo sapiens ZNF180 in MSigDB transcription factor motif sets, through Pathway Commons

ZNF180 has its expression controlled by ELK1; STAT5A; STAT5B.